Organism: Canis lupus familiaris
Source: Gene Ontology annotations
Aspect: molecular function
Evidence codes: IEA electronic annotation

Genes annotated directly (2):
- SETDB2: enables, IEA
- SETDB1: enables, IEA

GO term: histone H3K9me2 methyltransferase activity
Catalysis of the reaction: N6,N6-dimethyl-L-lysyl9-[histone H3] + S-adenosyl-L-methionine = H+ + N6,N6,N6-trimethyl-L-lysyl9-[histone H3] + S-adenosyl-L-homocysteine. This reaction is the addition of a single methyl group to the dimethylated lysine residue at position 9 of histone H3, producing histone H3K9me3.
Identifier: GO:0140947
Synonyms: histone dimethyl-lysine(H3K9) N-methyltransferase activity (H3-K9 specific); histone H3K9me2 methylase activity
Parent terms: is a histone H3K9 methyltransferase activity
